Immunodeficiency 67
Homo sapiens, Rat Genome Database disease ontology annotations

An autosomal recessive primary immunodeficiency characterized by recurrent severe systemic and invasive bacterial infections beginning in infancy or early childhood. (OMIM)

Identifier: DOID:9003909
Synonyms: IMD67; Invasive Pneumococcal Disease, Recurrent Isolated, 1; IPD1; IRAK4D; IRAK4-RELATED DISORDER
Parent terms: is a bacterial infectious disease; is a primary immunodeficiency disease
Evidence codes: EXP inferred from experiment; IAGP association of genotype and phenotype

Genes annotated directly (4):
- TIRAP (TIR domain containing adaptor protein): IAGP from ClinVar PMID:25741868
- MYD88 (MYD88 innate immune signal transduction adaptor): IAGP PMID:26075815
- IRAK1 (interleukin 1 receptor associated kinase 1): IAGP PMID:26075815
- IRAK4 (interleukin 1 receptor associated kinase 4): EXP from CTD; IAGP from ClinVar; IAGP from OMIM; 13 more

Shown not to apply (1):
- IRAK4 : no association, IAGP PMID:25886387
